carotenoid metabolic process
Canis lupus familiaris, Gene Ontology annotations

The chemical reactions and pathways involving carotenoids, tetraterpenoid compounds in which two units of 4 isoprenoid residues joined head-to-tail are themselves joined tail-to-tail.

Identifier: GO:0016116
Synonyms: carotenoid metabolism
Parent terms: is a terpenoid metabolic process
Child terms with annotated genes: carotenoid biosynthetic process (1); carotenoid catabolic process (1); xanthophyll metabolic process (2)
Aspect: biological process
Evidence codes: IEA electronic annotation

Genes annotated directly (1):
- BCO2 (beta-carotene oxygenase 2): involved in, IEA

Further genes annotated to more specific terms (1):
RPE65
